Organism: Drosophila melanogaster
Source: Gene Ontology annotations
Aspect: biological process
Evidence codes: IMP mutant phenotype; TAS traceable author statement

Genes annotated directly (2):
- kuz (kuzbanian): involved in, TAS PMID:12597854
- shot (short stop): involved in, IMP PMID:11874915

Further genes annotated to more specific terms (21):
atl bif btl CadN chic dsh Fmr1 fz Hr51 Lar Liprin-alpha pk Rac1 Seipin spas spict stan tap Vang Wnt5 Ythdf

GO term: regulation of axon extension
Any process that modulates the rate, direction or extent of axon extension.
Identifier: GO:0030516
Parent terms: is a regulation of developmental growth; is a regulation of extent of cell growth
Regulates: regulates axon extension
Child terms with annotated genes: negative regulation of axon extension (5); positive regulation of axon extension (14); regulation of axon extension involved in axon guidance (6)
